Organism: Gallus gallus
Source: Gene Ontology annotations
Aspect: biological process
Evidence codes: IBA biological aspect of ancestor; IEA electronic annotation; IMP mutant phenotype

Genes annotated directly (3):
- CYP2W2 (cytochrome P450, family 2, subfamily W, polypeptide 2): involved in, IBA; IEA
- CYP1A2 (cytochrome P450, family 1, subfamily A, polypeptide 2): involved in, IMP PMID:20580800; IEA
- CYP1A1 (cytochrome P450, family 1, subfamily A, polypeptide 1): involved in, IMP PMID:20580800; IEA

Genes annotated directly: involved in, IBA (26):
- CYP2R1 (cytochrome P450 family 2 subfamily R member 1)
- GSTA2 (glutathione S-transferase alpha 2)
- CYP2AC2 (cytochrome P450, family 2, subfamily AC, polypeptide 2)
- CYP2AC7 (cytochrome P450, family 2, subfamily AC, polypeptide 7)
- CYP2J23 (cytochrome P450, family 2, subfamily J, polypeptide 23)
- CYP2U1 (cytochrome P450 family 2 subfamily U member 1)
- LOC100859645 (glutathione S-transferase-like)
- CYP2AB5 (cytochrome P450, family 2, subfamily AB, polypeptide 5)
- FMO4 (flavin containing monooxygenase 4)
- CYP2C18L (cytochrome P450 2C18 like)
- LOC396380 (glutathione transferase)
- CYP2AB1 (cytochrome P450, family 2, subfamily AB, polypeptide 1)
- CYP2AB2 (cytochrome P450, family 2, subfamily AB, polypeptide 2)
- CYP2J19 (cytochrome P450, family 2, subfamily J, polypeptide 19)
- CYP2W1 (cytochrome P450 family 2 subfamily W member 1)
- GSTA4 (glutathione S-transferase alpha 4)
- LOC121106452 (cytochrome P450 2J2-like)
- CYP2C18 (cytochrome P450 family 2 subfamily C member 18)
- CYP2AB4 (cytochrome P450, family 2, subfamily AB, polypeptide 4)
- A0A8V1A6M7
- CYP2AC1 (cytochrome P450, family 2, subfamily AC, polypeptide 1)
- LOC395611 (glutathione S-transferase class-alpha)
- CYP2C23a (cytochrome P450, family 2, subfamily C, polypeptide 23a)
- CYP2C23b (cytochrome P450 family 2 subfamily C member 23b)
- GSTA3 (glutathione S-transferase alpha 3)
- CYP2AB3 (cytochrome P450, family 2, subfamily AB, polypeptide 3)

Genes annotated directly: involved in, IEA (16):
- A0A8V1ACL2
- AADAC (arylacetamide deacetylase)
- ABCB11 (ATP binding cassette subfamily B member 11)
- ABHD10 (abhydrolase domain containing 10)
- AHR1A (aryl hydrocarbon receptor 1 alpha)
- AHR1B (aryl hydrocarbon receptor 1 beta)
- AHR2 (aryl hydrocarbon receptor 2)
- AHRR (aryl-hydrocarbon receptor repressor)
- AOX1 (aldehyde oxidase 1)
- BPHL (biphenyl hydrolase like)
- CBR3 (carbonyl reductase 3)
- CYP17A1 (cytochrome P450 family 17 subfamily A member 1)
- CYP1B1 (cytochrome P450 family 1 subfamily B member 1)
- CYP26A1 (cytochrome P450 family 26 subfamily A member 1)
- CYP26B1 (cytochrome P450 family 26 subfamily B member 1)
- CYP46A1 (cytochrome P450 family 46 subfamily A member 1)

Further genes annotated to more specific terms (12):
- ACAA1 (acetyl-CoA acyltransferase 1)
- N6AMT1 (N-6 adenine-specific DNA methyltransferase 1 (putative))
- AS3MT (arsenite methyltransferase)
- LOC107050492 (glutathione S-transferase 2-like)
- GSTO2 (glutathione S-transferase omega 2)
- ALDH2 (aldehyde dehydrogenase 2 family member)
- PRKCE (protein kinase C epsilon)
- NUDT15 (nudix hydrolase 15)
- UPP2 (uridine phosphorylase 2)
- DPYD (dihydropyrimidine dehydrogenase)
- CYP1C1 (cytochrome P450 family 1 subfamily C polypeptide 1)
- GSTM2 (glutathione S-transferase mu 2 (muscle))

GO term: xenobiotic metabolic process
The chemical reactions and pathways involving a xenobiotic compound, a compound foreign to the organism exposed to it. It may be synthesized by another organism (like ampicilin) or it can be a synthetic chemical.
Identifier: GO:0006805
Synonyms: xenobiotic metabolism
Parent terms: is a metabolic process; part of cellular response to xenobiotic stimulus
Child terms with annotated genes: arsonoacetate metabolic process (2); nitroglycerin metabolic process (1); xenobiotic catabolic process (12)
